AACCUCG
Homo sapiens, miEAA, miRBase Seed family mature

microRNAs (2):
- hsa-miR-3150a-5p
- hsa-miR-3150b-5p
